# Paganini-Miozzo syndrome

Organism: Caenorhabditis elegans
Source: Alliance of Genome Resources disease annotations
Evidence codes: IEA electronic annotation

A syndromic X-linked intellectual disability characterized by global developmental delay, impaired intellectual development, high myopia, and mild dysmorphic facial features that has material basis in hemizygous mutation in the HS6ST2 gene on chromosome Xq26.2.

Associated genes (1):
- hst-6 (Heparan-sulfate 6-O-sulfotransferase): implicated via orthology, IEA based on HS6ST2 (Hsa)

Identifier: DOID:0111843
Synonyms: HS6ST2-RELATED CONDITION; MENTAL RETARDATION, X-LINKED, SYNDROMIC, PAGANINI-MIOZZO TYPE; MRXSPM
Parent terms: is a syndromic X-linked intellectual disability; is a X-linked recessive disease; is a syndrome
